Organism: Homo sapiens
Source: Enrichr library Virus-Host PPI P-HIPSTer 2020
Set type: human proteins that interact, or are predicted to interact, with a virus or viral protein
Resource: http://phipster.org/

Genes (50):
APP, ARHGEF4, ARRB2, ATM, ATP1B1, B2M, BAG3, BRCA1, CD8A, CSNK2A1, DIAPH1, DIDO1, DUT, EGFR, ELAVL1, EP300, ERVK-9, EVL, EZR, FASLG, FMNL1, FN1, GRB2, ITGA4, KIR3DS1,
LILRB1, LILRB2, MEX3C, NPM1, PDE4D, RAD23B, SFN, SQSTM1, SRC, SRPK2, STAT1, STAT3, SUMO2, TARS1, TP53, TRIM28, TTN, VARS1, VCAM1, YWHAB, YWHAE, YWHAG, YWHAH, YWHAQ, YWHAZ

Gene list: Human betaherpesvirus 5 deoxyuridine triphosphatase (gene: UL72)
